Relations of Homo sapiens NBL1 in MSigDB transcription factor motif sets, through Pathway Commons

NBL1 has its expression controlled by FOXO4; LEF1; MYOD1; MYOG; PAX4; SRY; TCF3.